Frontal_lobe (part 1 of 4)
Homo sapiens, Enrichr library Jensen TISSUES

Set type: genes or proteins expressed in a tissue or cell type
Resource: http://tissues.jensenlab.org/

Genes (11577):
IRX2 MEIS3 ANKS1B CHUK TRIM52 MRPL53 MTA3 GID8 AP3S2 CD63 RAD1 PAFAH1B1 PDHA1 SERPIND1 NUDT10 ENAH ABCA7 SPAG8 DDR1 KPNA6 ADAM23 TLR9 EBF4 CCND3 FBH1
NKX6-2 PCDHB15 DDX60L CNTRL NOX4 ZFYVE16 DCTD RDX MRPL39 UTP14C FBXO21 DCK UBE2W SIPA1L2 FMOD CACFD1 RIF1 TYRO3 RPS6KA4 SNAPC1 VMO1 H2BC13 SIGLEC11 OTULIN INTS14
ACVR1B USP20 CCDC124 ICMT ZNF565 GSTO1 PCBP3 ATG4A CISD1 GALM PCNP SNTA1 SEPTIN2 ATP5MC1 CAMTA1 RNASEH2B FKBP9 TMEM144 SEPTIN14 ZBTB37 SGIP1 LSM12 DEPP1 ZNF74 ZFHX2
DYRK2 KCNQ3 SH3GL3 PRDX6 SCG5 IGDCC4 WDR83OS RTTN MAP2K2 TMEM181 IGFBP3 MRPS25 TFDP2 SRSF7 MSGN1 SAMD14 VAC14 NDUFS2 UNC5B CHURC1-FNTB IRAG1 CYRIB PALLD MCEMP1 CBARP
MRTFA H4C1 ASB13 POLR2K ANKEF1 PLSCR4 C18orf63 TBR1 BCAT2 SORBS2 ACSL5 PNPLA8 NOL10 FAM204A CYP4F22 CRIM1 ZNF607 UBALD1 EIPR1 KSR2 SPATS2 DNAJC17 ARFGAP2 ANKRD13A ATP10A
NADSYN1 RAB4B PAN2 PEA15 ANKRD39 SLC45A1 PTK2 UBAC1 NOXO1 C1orf220 PRRC2B KMT5B TXNIP STRBP ASCL1 GOLGA8K IL12RB1 TMEM229A SLC4A1 PPME1 TPST1 NECTIN1 DENND5A RNF13 GDF3
NGEF FAR2 KIFAP3 C14orf132 WWC3 NT5C1A SH3PXD2A SPEG ARX LRCH3 SRPK2 GCNT4 TMEM121B SSH3 PPP1R37 NPPC AGK H4C14 NUP153 SMYD2 H3C13 FAM161B SETD6 PTPRE CCND1
IL4 PHKG1 COL4A3 BCLAF3 NPC2 TSC22D3 CASTOR1 GOLGA5 PFKFB1 NCKAP1L GRAMD2B TMED1 KRR1 PCBP1 PSME4 UHRF2 SLC25A14 BMPR1A FLVCR2 LINC01561 CLYBL HBB CYP2U1 PLCB4 POLG
ZNF880 SNX9 SYNJ1 DNAJC3 AHCTF1 RGS14 JAM2 POLR1A UBE4B RCOR3 RPP30 MLXIPL PLPPR4 RNF139 ZNF267 LRRN1 MDH1 ZNF93 PATL1 TRIM21 ITGA1 CYP11A1 SLC29A4 ST6GAL2 TLR6
ASH1L OAZ1 KYAT3 MRPS18A CILP RFC3 SLC25A40 GLOD4 SNAPC3 HSPA4L BTAF1 TIMM17B PAQR4 SLC5A11 HAS3 H4C12 HBG2 TSPAN32 RAB6A PAPOLA PCNA ARPC3 TBP LYST PRODH
ZNF875 NR2F1 TEAD3 ORC3 DNM1L NAT9 MAG LRRC70 LHFPL4 CYFIP2 VSIG10L MAPRE3 PSMB9 HDHD5 BRD8 PHF23 LRIT1 ROPN1 TTC8 DDRGK1 MAOA ASXL2 MOB3C KIF21A STK39
RPL21 IFITM1 YTHDC1 NOL3 NAB1 SOD2 SPAG7 PKD1 CPTP CFAP410 SYNM SMC5 MACROH2A2 PFKFB4 CNNM1 VPS33B LRRK2 ANKRD24 FOXN2 ZNF514 HMGN2 CIBAR1 TAS2R14 PITPNM2 HSD17B4
TMEM106B THNSL2 PCNX1 KRI1 GGA1 DPCD TMEM98 CDC50A KCNG1 PTPRF RIMKLB SYDE2 CYB5R1 PCYT2 AKT3 CACNG2 ABLIM2 MKNK2 BTN2A1 CC2D2A FHIP1B RNF113A RNF157 KCNG3 ZNF385D
GPM6A MAPK15 ID4 AP2A1 CACNG6 TESPA1 INTS4 TXK PLEKHA2 S100A1 SPTBN2 ADD2 RYR2 NXPE3 LCE3D STK10 CHDH ABHD16A MRPL3 TNIK HIVEP2 IPO9 DKC1 SNAP91 GBE1
DNPH1 KIAA0753 LMNB2 DDX5 NRDE2 KNOP1 MBLAC2 IFI6 ACADSB CPQ ASPA PIP4P2 CCDC97 BBS5 NPL YOD1 ZNF567 TXNL1 TRIM47 ARL14EP ZFP82 CD38 PDE4B CDK14 PALS2
ELP2 TRAF7 MRPL58 HERC6 C1orf115 CYB5D2 SORBS3 SPTBN1 HERC1 GLCCI1 PSENEN DHRS4 HCRT TRIM41 PKNOX1 UBE2L6 MDK ZNF587 RAB27A CDIP1 KLF10 RNF17 PCDH8 CRYM EGLN3
SLC17A4 B2M RBM18 POLR2J PRR7 NYAP2 LMBRD2 EIF2AK4 OMG SLC17A7 ESS2 YBEY GGCX ALPL DCX BTN3A1 LZTS1 CRIP1 REX1BD MEGF10 CTBP1 GRK2 GARNL3 SYNCRIP CXCL3
SPRY2 MSI1 PMM1 TPPP2 EPRS1 GMPR KLHL2 NCBP2 CNOT7 ITFG1 DMTN ZNF562 RPH3A CD163L1 DNMBP ZMAT4 AVL9 GLUL PNPT1 STRN PPP1R21 PRDM7 IDI1 MSL3 SLC32A1
WIF1 SRGAP1 CSE1L IQSEC3 EARS2 PHLDA1 PXN ASTE1 NFIA TTC3 SEPTIN7 MGST3 KCNK4 BPNT1 ARMC3 PLOD1 ESCO1 TUBB1 KMT2C AMIGO1 NMNAT2 MRGPRF MICOS10 TMTC4 PLEKHH1
ZYX LRRC37A MAPKAPK5 CAGE1 BCAS3 FAHD2A ZNF254 MCOLN1 SHB MAP4 MTRR H4C11 ADAM33 ZNF580 JAKMIP3 ADNP2 CDC5L ANK3 LINC01551 EXOSC7 GPR27 TMSB4XP4 MLXIP ATF2 KNDC1
DLG5 STIL TLCD5 TRAF3 ANKRD36C BTBD17 JUND INVS SLC46A1 NDUFAF8 MED25 AGA REM2 LRATD1 UBXN2B A4GALT PDE7A SLIRP MPRIP FKBP8 OXSR1 ING3 BBX CTU2 MTERF4
ETF1 GGT7 KCND3 R3HDM2 NEK2 LRRC8E ITPRID2 ATE1 HTR6 TADA2A KRT3 NGDN MPND ZNF410 TARS1 MTERF2 SLC22A14 FBXO41 ARL4C FRY SMAP2 CBX3 AP4M1 USP42 C11orf24
TMEM33 PCDH17 GDE1 ARL8B NSRP1 DHX33 EPB41L4B BHLHE41 COL1A1 KCNC2 CREG2 SIKE1 SPTBN4 IFT27 QTRT1 SRPK1 TESK2 EIF3K RNF130 COL3A1 KRT9 PFDN1 PYGM AVEN ATF7IP2
MRPS11 ADAM10 FAM174B SQSTM1 CNTNAP2 SEPTIN3 ISOC2 NGLY1 H4C16 SLC26A11 SLC25A6 POLR1G TAP1 TBC1D25 RGPD5 NR2F6 RPL29 NDUFB8 CC2D1A CYB5R3 NAA15 STAMBPL1 HRC SSTR4 CRK
PDE6A AGO4 ZFAND5 ACTR3B LDOC1 SEZ6 APBA1 NUBP1 KCTD20 FBXO6 CDH6 CPSF6 NICOL1 DAD1 FAU BCLAF1 ADCY5 FN3K PSMD11 HDAC11 OCEL1 RDH5 NRBF2 SLC6A16 BOD1L1
KNCN DHX40 GCN1 DNALI1 ATAT1 MRPS5 MESP1 CDX2 SLC30A6 SGCZ COL6A5 SUCO PCDHB14 STOX2 PLRG1 DPY19L3 FNBP1L CHORDC1 SNX19 SPACA9 DCAKD MT1H FKBP15 TAB1 SERPINE2
UCK1 MACIR SMURF2 ACY1 BGN SOD3 OPALIN TYMS CLN3 PROSER1 PLEKHJ1 ACBD5 PPP1R12A ACADVL GIPC1 EHD4 ATP6V1F FAM177A1 TXLNG SVOPL COL21A1 EIF2B1 MRPS27 IGSF1 SMARCA2
GSN PPM1D MRPL15 POLR3A SNRNP25 FASTKD3 PITPNB CDH18 TAF1C DPY19L2 NDE1 GJA10 TSTD2 CTBP2 ROBO1 ATP11A CACNG3 MED14 BRD2 ZNF174 DPH5 IL36R ZGPAT CAPN3 ANAPC16
CLCC1 DNAJC18 ARAF ACSL4 CNIH3 TUBGCP4 NUP210L APC2 ORMDL2 TMEM94 BAHD1 SLC45A4 PRPF19 SLTM CHMP6 C19orf33 SPRYD3 SRI LAMTOR3 PAXBP1 TEAD4 RSRC1 APP RFPL3 PPP4R3B
RNF214 IMPACT ZNF766 WDR91 RBMXL2 COPE UACA FUBP3 VPS13B KCNAB1 ERMP1 ENTR1 SSX2IP ITPR1 ZBED8 SELPLG IDUA ARHGAP24 GUCY1B1 USP34 DFFA LXN MFAP3L TSPAN3 MAN1C1
KIT OR5AU1 COX6A1P2 GAN TCP1 OR2L13 IRS1 USP32 PSMD12 SPOP PWP2 AKAP10 NDUFA6 SMC2 BIVM SCMH1 TENT4A GNAI1 SMU1 TAF2 ATP11B CNTN4 SYT16 TSEN15 NFKBID
CD81 DNAL4 CDH2 PDCL3 ABRAXAS2 DROSHA CNTNAP5 BORCS7 SEPHS1 TUB AKAP8 OLFM1 NEUROD4 SORBS1 SLC30A10 RFC5 LSG1 ZSWIM5 LRFN5 LDHD EYA3 RCBTB2 ZNF670 THAP3 ZNF557
GSTO2 DUT SPCS1 ARHGAP12 MYH9 ANKRD44 ADGRL1 SNN CLSTN3 MARK4 MXD3 TSSC4 PRKRIP1 PPT1 ABHD14B RPL35 HNRNPL SLC7A11 H2BC21 ATAD3B PPIAL4C INPP5A RBCK1 ADAMTS17 KIF15
FGF14 CAMTA2 ERICH3 TP53INP1 CLPTM1 ART5 GBA1 SMNDC1 AGAP1 NCOR1 CA1 ACAA2 LY6H SAMD12 FZR1 RHOT1 SNRPB2 SELENOO SART1 AKAP5 NLRX1 VPS33A LRPAP1 G3BP1 C5orf34
PYM1 DDX28 HBS1L COMMD4 ORM1 PCDH18 TWSG1 ENO2 FBXO34 SF3B4 FLNB OMA1 CLTC SCAMP5 CCN5 MAGEB18 ZNG1B YIPF5 GPR85 LGALS9C MINDY3 ZNF30 EXOSC1 PAAF1 MYL1
ZNF79 DOCK6 S100A8 ELP3 NDUFS1 HACD2 HDGFL2 BRD9 FAM156A POPDC3 RBM28 PNPLA2 CTDSPL2 TIAM2 SLC27A4 U2AF2 TNS2 CTSK PEX11G CRELD2 MT-ND4 PAQR3 CAMKK2 REPS2 USP8
CHD2 SEMA4A MLH3 UGT1A7 MYLIP KLHL32 ZFP91 RASAL2 NRBP1 PRSS3 ATG4C DISC1 ZNF7 FRK FBXL3 SEC61A2 TRPC1 DCLK2 REXO1 FEN1 DRC11 MOK SERINC3 ADCY1 CASQ1
COL10A1 NEO1 TMCC1 PWWP3B EHMT2 XPC YY1AP1 KBTBD2 SCN1B BACH1 ZNF341 ADAM11 CALCRL GOPC RPL34 DZIP1 LSM4 KARS1 TSSK1B OCLN ZC3H7A B3GNT4 MTPAP ACADS IMP4
MAP1LC3B NUDT9 PTPRO NME1 SSR1 KCNC4 LZTS2 ZMYND8 CIPC LRIG2 SMYD5 VAMP1 MIA2 BTN3A3 WAPL KIF21B NAP1L5 MT1E PPFIBP2 POMK SZRD1 MEF2D MAD2L2 EXOC6 CIC
ATP2B3 AP1M2 SNPH DNASE1L3 SLC12A6 SOAT1 CHRNA4 GRID2 KPLCE DTX3 ZNF224 ADCYAP1R1 CASK SHH PBXIP1 GREM2 MASP1 GRIN1 TMEM59 YBX2 H2AC19 DNAH10 PUDP ZDBF2 LMO7
RPS21 THAP5 FIBIN CABP1 CD68 EMSY PAPSS2 MAPK11 TSPYL1 FLT1 SHMT2 COPG2 NRSN2 RPL10L RNF14 MYF6 CAMK2A SYCE3 VEGFA PNLIP PLOD3 SCCPDH STX2 TMEM131 PINK1
PRDM4 PLXNA1 TXNDC15 CLDN10 UBE2Q2 HNRNPH3 ZC3H10 HAS1 RPL37 EEF1AKMT1 ACSBG1 SLX4 NLRP5 CNDP1 RTKN2 ZNF25 KIAA1328 CCDC85B CACNB1 SLC2A14 MRNIP ZNF32 LGMN SLC1A4 VIP
PCSK2 TIMM13 SLC25A32 DBNDD2 ARTN NEURL1 HACL2 CCAR2 SSR3 PKNOX2 CEP120 GPR12 ADPRHL1 CSK NUTF2 PIGH TMEM268 GID4 ATP5PO CGB8 POTEC C4B SUPT16H CMC2 ETNK1
INPP5D SMIM19 NINJ2 LRRC47 C2CD2L TSPAN31 PTPRA ATG12 H2AC12 FKBP1A H2AC13 FTSJ3 SLC9A4 COX8A VPS45 SAMM50 ZIC4 PAPOLG KIF1A SLC7A1 ST3GAL6 TBC1D7 FAM171B SUSD1 SPP1
ST8SIA5 GRIA3 SLC25A22 PTPN6 CANX MED8 AMER2 ZNF335 KCNA5 RBKS WNK3 TAF15 LIME1 FAAH2 APOC3 RABL3 ITPKA BCKDHA KAT5 CTSB PPP1CB SAV1 RMDN3 RGS6 TMEM18
RIC3 ASIC3 ABCF2 CIDEB PHRF1 KCNK9 RNF150 ZNF558 COQ7 QNG1 P4HTM RPL7 SESTD1 FIG4 GNB3 TIPE3 RNF11 ADARB1 TCEAL6 TMEM169 CPT1C NUP210 NOL4 SUPV3L1 VAMP7
SVIL FARSB TMEM43 NOP56 MTNAP1 ZHX3 P2RY13 LUC7L2 SLC25A52 APLP1 CLHC1 RPL28 NIPSNAP2 MAT2A ZNF777 IGFBP6 BRPF3 AKAP8L TSHZ3 EIF2S3 ARMC1 ELAVL2 UBL5 DGCR8 SHC3
NEDD1 BCAS2 WDR81 MRTFB MTRES1 MFAP2 ADSS1 PELP1 ACY3 MLLT10 CYSTM1 CTCF SORL1 AP4S1 STRN3 RAB11FIP2 CYBA DIDO1 NPEPL1 SUCLG1 TONSL ZBED5 DIPK2A SYPL1 SLC6A11
DKK3 TMX4 CARD11 CBL USH1C LDB1 APOO RNF167 RYR1 VPS36 KANSL3 KCTD13 STX17 CLCN2 GPC6 PNKD COL6A2 TMEM41A EPS15 POU3F4 RASA4 RPL11 RAB9A FDPS IKBKG
CYFIP1 IER3IP1 ZFAND3 ZNF706 QSOX1 RPL7A OR5A1 CCNG2 TTC9C ANKRD29 MAN2A2 SLC22A15 IQSEC1 PLCG1 PPIC GLIPR1 CISD2 CNP TAX1BP3 TRIM27 ZIC2 CCDC125 MANEA UBE2H SCAP
HEATR5A MYO9B SAE1 BASP1 RSU1 ITGA3 RITA1 PDIA2 ZNF107 SNCG ATG101 SLC20A1 HMGN5 JCHAIN HSPB6 HMG20A CDH26 BLTP3A EEA1 SLC12A1 TFPT CD37 CIMAP2 NPRL3 SYT7
HLTF EME2 KCNIP3 RDH14 MTRF1L MTPN SETD1B PUS1 CACNB3 NHLRC2 DDB2 POLR2A MSL2 UBQLN2 RIN1 SPOPL RRBP1 PPP2R1A KDM5A DSEL GRIN2C GTF2E2 VPS8 FEM1A GOLM1
CHERP ALAS1 PAGE1 SGPL1 RPL26 NXN MYH10 EML4 MAP4K3 GCSH PLD4 CAND2 FAM120B PLBD2 HMBOX1 USP30 TIMM22 SLC4A10 TIGD5 FASN ARHGAP29 GMPS MRPS15 RNF145 USP46
BAG6 TRAPPC2 CEND1 EGFL7 SERF2 UBE3C TNFRSF10B HNRNPD AACS PHLDA3 RDM1 LPL METTL18 ACTN4 WASHC4 ADAMTS1 TCIRG1 CCDC88B DGKE COX17 FCHO1 TMBIM1 POLR3C RGS7 NUDCD3
SEMA6D SOX6 SEC23B NIPSNAP1 NLRP2 ZNF606 TMEM170A TAF1 TBC1D9B COG3 LRRTM3 ARCN1 TBC1D14 RBM24 ATL3 IFIT2 RPL8 CELSR2 UBA2 TTC38 BCL2L2 NIPSNAP3B TMEM263 VSTM2L RANBP10
POMT2 RCSD1 SIRAL1 PCIF1 LIMS2 LOXHD1 GPR180 NUDT16L1 B3GALNT1 UCHL1 IFNA6 LYRM1 PPP3CA DRAP1 PPM1K LRR1 ADCY6 CCDC50 TERF2 SLC6A8 OBSCN-AS1 ZNF394 PPP1R12C KRT14 CCDC191
PPP1R15B MTA1 ARHGAP33 CUX1 MAT1A ZFX FBXO22 CEP250 SLC7A7 NF1 KCNK10 E4F1 CCDC70 CHCHD5 MARCHF6 REPIN1 GMPPA NAA16 MPV17L MYOM2 SEC61A1 PLXNB1 MAPK8IP2 NRDC AQR
MLYCD FHDC1 PCSK6 SCRG1 CCDC178 USP35 RAB31 MYOF TVP23C COIL RAB2B CRACDL HSBP1 STRN4 SLC4A7 CAMSAP1 MKLN1 ATP13A2 SSPN PSME2 GRIN3A AQP4 ZNF778 TLE1 PLXNA4
RPS6KA2 PCSK1N MLEC E2F4 NT5DC2 BTBD3 RIMKLA CMTM4 GARRE1 KAT6A KIF13A HADHB CCN1 RCC1L GDAP1 TGM4 PAX6 POLA1 BTBD7 CHCHD3 PDIA6 PLA2G4F NUP35 PRMT5 CPNE1
TPMT HAUS2 CCDC71 DCPH1 GFM2 PIEZO2 GRM5 LRP12 BOK DCLK1 LOC389199 CNRIP1 KIRREL1 ZNF860 ZNF682 EHBP1L1 ETNPPL SLC43A2 KIAA0930 C3orf38 LAMC1 DNAJB2 PLEKHG5 PACSIN1 FANCI
H3C6 ZNF142 ZNF563 NHERF2 ZFPL1 AGPAT3 SLC25A11 KCNJ14 TAB3 CENPC FAM107B RGS2 SAR1A UQCC1 RTN4 RAB39B SLMAP RNF149 DGAT1 ST7 FZD8 RP2 LGI2 LIN7B DCDC1
EIF1AX NANOS1 ZFAND2A NUDC KCNA6 PARP4 TRIM35 UEVLD LRPPRC ARL6 AKAP7 MANBA XRCC1 ADGRE5 MAPK8IP3 BRF1 SMPD4 PGM3 PRKAG2 SMAP1 HEXIM2 GRIK5 ETFB PHC1 WSB2
ZNF235 THADA PRPH STX8 ZNF438 MAPK6 TNPO1 SYTL2 ADGRF1 IRF7 EGFL8 CETN2 MYO15B EXOC5 ZNF33B ANKRD6 SMC1B CCAR1 MVK SRF BBS4 PPP1R13B STX1B WDR12 CCDC22
COX20 AIM2 TCEAL5 ZNF582 ENPP6 AIDA ACAD11 RTL3 ARFIP1 AGPAT5 TAF8 AAK1 ANKRD34A DNAL1 BAZ2B ZNF430 PLEKHA1 DHX57 UNC50 ACAP3 MBOAT1 RERGL TBCA INTS7 P4HB
MBD1 C2CD5 PHACTR3 CEBPG NCAM2 AFTPH PFKL DSTYK HLA-F CDH19 CLDND2 GCNA PDZD8 HLCS FBXL13 ETFBKMT GJC3 TUBA8 MCF2L2 C14orf119 RNF103 RNF182 TMEM69 NUTM2A GUK1
NKD1 BOLA2B GCAT RAB18 CES1 NFATC2IP EBNA1BP2 UCKL1 TNS4 MYH2 ARL2 HNRNPA1L2 ENKUR CBX5 PDCD7 RND2 DHRS1 SLC7A10 BCKDHB MTMR10 COPA NDUFAB1 PAK1IP1 SFXN5 SLC6A17
IL1RAPL1 LAD1 SNX18 EFCAB14 UQCC4 GARIN2 DDT LEPR NEU3 ZNF770 ADAMTS4 AZIN1 JOSD1 ZFP62 OSGEP SAPCD2 ZCCHC24 H2AC1 CACNA1A FRYL SELENOS EDC3 FAH OSBPL11 UFD1
CAMSAP3 FAM76A PAK1 STAT4 MYG1 VWA8 SEPTIN11 NPLOC4 CHMP7 FOXO3 CALY TOPBP1 UGDH CYBRD1 AP1G1 VAMP3 VCL PDCD6 UCHL3 CHP1 SPANXC CWC22 MRPL24 PLPP7 TP53I11
CDK13 PRPF6 CASP3 NPTX1 PIWIL4 SPAST PTPRN INO80E KCMF1 TBCC MLLT1 MYC ACAN FAS MED23 PTPN18 ADCY8 UBXN11 PRICKLE2 DCHS1 CCDC51 RAMP2 SMARCB1 PAN3 ZNF501
PDCD5 ARK2N ZFP36L2 ARRDC1 SPMIP6 ARHGEF25 TUBA1C RPL6 ZNF716 C17orf58 RAB3B CFAP69 FYB2 RTN2 AHNAK INO80B JMJD1C SFXN3 WIPF3 PVALB PPARGC1A NWD2 SNAP29 TUBGCP3 LRRC4
DYRK1A MGLL ASIC2 LENG8 RBM39 PRICKLE4 TOMM40L SS18L1 UBE2NL TAF5 ZFYVE26 ARMCX6 PHACTR2 APH1A CRHR1 SERPINC1 IL17RC PFKFB3 USP24 B3GLCT DPYSL4 KRTCAP2 ZNF347 NOTCH2 C17orf100
FAM220A CEP57L1 SV2A TNNC2 IQGAP2 LAMTOR1 MAF TIMCC PFAS RSL1D1 DYNLRB2 BTD UNC13A COBLL1 CGREF1 KIFC3 GFOD2 DAZL LRRC49 GRIK1-AS2 SEC61B R3HDM4 TNXB FHOD3 TAL1
PIDD1 PIK3R4 DPH6 RPS25 PIN4 UBL3 AHSA1 TMEM256 F13A1 SYNGAP1 DSCAM VWF PDPN COA4 SLC71A1 MYL6B C22orf46P C5orf24 FGD4 KCNV2 PRM2 COX5B MARK1 ANKRD37 MEGF8
H2BC3 PDCD10 MAP7D3 BSN SERPINA7 LACTBL1 SULT4A1 PCGF2 PLP2 KPNA3 NNAT MRPL32 HIP1 ALKBH8 EIF3C CPED1 ANKRD7 PABPC3 MUM1 KLHDC10 GGA2 PHTF2 ARIH2 RNF10 ZNF101
CRKL NOMO3 ZSCAN29 CCDC142 OARD1 FKBP4 UBE3A GOSR1 CDC42EP2 PCMT1 SAA1 NIPBL TMEM205 MEX3C PCDH11X FRMPD4 COG4 LDB2 DUSP16 ARFGEF3 NBL1 LRRN3 BIRC5 KSR1 TMOD3
DPYSL5 CYB5A TEPSIN HPRT1 TSLIG3A PSMD1 BSCL2 HTR3C WBP1L FLOT2 ARHGEF3 CLN8 EHD3 SCLY PSMB11 COPRS ALAD RPS7 MSMO1 XBP1 LSR DMXL2 CFAP20 NIFK RPL23
FECH SIRT3 FOSB COL9A3 LNX1 PLEKHA6 LLPH SOX18 GLUD1 ADCY4 CSNK1A1L PPP2R5D JAK1 EFNB3 PLG PTPRG HABP2 KCTD11 LGALS3 ADRB1 CSF3 MCRIP1 ACVR2A MRPL2 SUSD4
CHPF2 NDUFS7 FADS2 HSD3B1 MAGED4 EMILIN2 KLKB1 MPDZ RUFY4 PIGS MAN2B1 UXS1 METTL26 JCAD OLIG1 FBLIM1 EIF4G3 TMSB10 GTF2A1 CBFB CTSD KHK ZBTB24 WNT6 PAPLN
CTR9 OFD1 NXPH3 ZNF773 LCA5 DGKB ZNF207 DCLK3 RSF1 MFSD11 ZNF98 DHX38 FABP6 HTR1B PPOX PDZD2 AATF HTRA1 SLC1A1 RNASE1 NAP1L2 NME4 SCRIB AMN1 SPHKAP
PLCB3 CCDC13 WWC1 STUM NR1I2 LOC101060101 KRABD3 GGTLC3 DNAH7 GNAL ACOX3 AKAP13 SH3GLB2 SRC PLCD1 SORCS1 DLG3 RPS16 ZNF507 TBC1D4 NUB1 BLOC1S2 MED16 FOLH1 PPAN-P2RY11
GOLGA8F KIAA0319L OSR1 ERO1A NSD3 FCGRT L3HYPDH PRNP ITIH2 RAB26 NCLN GPRASP2 GTF2IRD2 IKZF5 UBXN6 ZNF579 PRPF8 DISP1 ZNF445 PIGX SEPTIN6 GCLM PRKRA PJA2 TPM1
TRIM73 WDR75 ADHFE1 HINT2 PDIK1L PDXDC1 MGAT2 TIMM44 METTL17 SNRPD1 PSRC1 BTG3 ST3GAL4 PFDN5 LYVE1 CTXN1 ZNF23 IFITM2 QDPR ZNF208 BCL7C ZMYND19 SMCO4 MYO10 CINP
CYTH2 CA4 EIF4A2 FA2H ZBBX PPFIBP1 GSK3B UVRAG CD248 AP2M1 COL15A1 ZMYM2 FGF2 POLD4 CRLF1 ZHX1 FRS3 ALDH2 ZNF483 ARHGAP4 TMEM184B TENT2 UNC13C KCNJ10 GABRE
ELK4 CST3 TMEM80 ATF7IP ADSS2 SULT1A4 ZNF665 WHR1 BIRC6 PRAF2 H2BC7 NDUFB6 TMEM252 COLGALT1 CCDC85A P4HA1 TMEM254 HSPA4 FCGR1BP PXDN UBE2K USP13 GPHRA AUTS2 KRT78
FGFR3 TMEM8B ITSN1 UQCRB SWT1 BCDIN3D TMEM209 ZNF34 MIA3 PLCL1 DEPTOR CFAP57 HES6 ATXN2L UMPS PRR11 FBLN5 FCN1 MPC1 MRPL22 MIS18A CIMAP1D FAM153A UBE2B ECD
PYGB USB1 NOL4L VPS37A SP100 MSANTD2 NTN3 TOM1L1 CAPZA1 ARL2BP IST1 PDPR GGT2P TTLL5 AFG1L DDX55 MYOM1 DDOST RPL36AL NMT1 STK32C STX11 HEXIM1 MANBAL NHERF4
RAB36 SLC20A2 CAPRIN1 H2AZ2 HEATR4 SEPTIN9 EPHB1 TSNARE1 SOCS2 HINFP SLC39A7 VWA5B1 DNAJC5 ZNF91 SPEN CHIC2 NINJ1 GTF2H2 HLA-E FLRT3 TPI1 TRIP6 IPO11 SLC36A2 GPD1
LRWD1 GMPR2 CCT3 FAHD2B MDM4 GPR137C CLIP4 LRP4 C5orf15 POLR3GL ZNF676 VARS2 LUZP2 DNAJC8 SERAC1 SHROOM2 AMZ2 GBX2 SLC16A14 BABAM2 DR1 CD46 SMARCD1 SLC22A5 MAP4K4
SLC5A6 TNS3 VILL NSG1 CDH10 BRD3 FAM167A GPS1 ZZZ3 AKR7A2 NUDT2 GRHPR ZBTB20 PARL TM2D3 CSMD3 KIF5A TRMT5 ATP6V1B2 MYBPC1 PSMD8 MAP3K9 ATF6 GIGYF2 ALDH8A1
PANK1 LRP2BP OTOS MON2 ITGB1 RLIG1 SKIL FARP1 H4C4 PLA2G6 DTX4 ZNF420 KIFC2 BEND2 SLC16A4 ZNF449 RAD51D ZNF830 ASRGL1 PIGT GP9 DNMT1 UBR2 DEFB103B XPA
CFAP68 MPZL1 WASH4P EPPK1 GNAS AGMAT LPCAT3 PDGFB CPA1 CADM1 EPHA3 UBALD2 DIABLO ZNF280A FAM234B DARS1 PIGW FIS1 LYSMD2 STX7 MRPL52 CHRNA2 SLC66A3 ANKRD34C GUCY2D
ELFN2 UBR7 DES GCA CCR10 NEFM ENTPD6 GSTM2 PSMA6 RASD2 OSTC CLK3 SF1 COLEC10 C22orf39 GRK6 KCTD6 CIMIP2A LONP1 UBA52 FLNC PRKG1 NAA38 CNTN5 DMAC1
PRDM8 BMS1 FGF13 CHCHD2 NDUFS4 GNS SGCB PTPRJ LPAR1 VKORC1L1 SELENOK ARF1 TCF25 DENND2B FAM8A1 SMARCAD1 MTHFD1 PEF1 OPCML IFI27L2 KDM4B RPS6KA1 PCSK1 AP3M2 BHLHE40
STAU1 NDUFA13 OAS3 KRT75 EGLN1 ESD KICS2 KRT71 PLCB1 HIGD1A FHL1 WHRN DLC1 STX16 BRI3 SLC25A16 TRMT9B CD276 COPS7B MPP1 WDR64 CLOCK PCGF1 ADAM17 ZNF470
ZNF329 HLA-DPA1 C15orf61 NSFL1C KRT84 FGG SNX7 DAXX NOTCH1 NEFH C12orf76 SRRT MED6 NEUROG1 GSC2 DEDD CDS2 OXR1 UTP23 NME5 TLK1 HEXD COQ10B HOGA1 SYMPK
SALL1 TJP2 ECHS1 TALDO1 TRAPPC10 H2BC11 ASTN1 COG5 TRIP12 UBLCP1 RPSA TSPAN2 ZNF385B PHC3 ATP5F1E PNPO RETSAT CCDC3 CCDC186 ASIC1 CTSV VPS16 RTBDN ARF4 CEP162
ACER3 ABI2 PTN HBZ BAD MRPS35 RASA4B DMRTA2 FCF1 SARNP KCNH1 RAP2A GTPBP4 VPS18 SEC24B HERC4 CD22 AP3D1 ZNF17 TMC6 BKGD PSMC3IP TWIST1 S100B TBCE
SGTA KCNQ1 HDGF NDUFA11 PLXNB2 NT5C TRIM8 ACCSL PRKDC CDON MET XRRA1 PDE10A PAFAH1B3 DUSP26 KCNH5 PDE7B DRP2 CEP290 SGMS1 FAXDC2 FAM219A PRRT3 ZNF541 ERMARD
CCDC33 LCLAT1 CH25H WDR35 H2BC6 RAB35 RALGAPB PPP2R5B PAF1 USP37 CPA2 CCNE1 RNF166 FAM3A IFITM3 RIMBP2 TMEM108 CISD3 NLGN4Y SNX12 PRH1 SLC6A2 NDUFS8 EPAS1 TBC1D32
CROCC ZSWIM8 RASGEF1B COQ8A LARP1 ELAVL1 PRIM1 SFTPC ASPG WDSUB1 WLS DLD C4A SMAD2 CCDC183 C5 UTP4 PREX2 DLST CD93 PRKAG1 DUSP14 TGFBI GABRA1 TPGS1
RAC1 TANC1 C10orf90 MAP3K5 TCHH RANGRF GPN1 SIRPB2 CTNNB1 TMEM39B TANGO2 MAF1 RPL35A FBXO11 SFTPA1 H4C13 GOLGA8A APOH PBLD PURG NDFIP2 NDUFAF6 DYNC2LI1 DNAJC25-GNG10 RSRP1
CACNA1B E9PAM4 LHB LY6E PTGES3L-AARSD1 SPTB CCDC77 HDGFL3 SYNE2 CDC23 TMEM63C BBS1 HPCA ZFPM1 MRPL4 DDX52 SRA1 PNN PRDM9 SFT2D1 MRPS26 IPO5 HSPA1B OBSL1 DAB2IP
KRT37 CREBBP ABTB2 MYO5C TLE2 N4BP1 PSMG1 MED31 SSBP4 RPS18 FGR SPICE1 SDHD CDC34 CACNA2D1 HOXB8 MRPL18 SYNPO2 SDAD1 ZBTB25 AARS1 SLU7 IGF2 RWDD4 SEC22C
TTC39C CLIC2 ARL1 IFIT5 PXMP2 ACTR3 HSPA14 SGSH PRKAR1B RNFT2 LYZ POM121 SAG GAB2 KCNK1 BCL6 FAM107A SIK3 SUGP1 GLG1 MITD1 SETD4 PSMC1 SLC35A4 FBXO42
UROS LIN28B STK4 KCNJ9 RBAK CCNT1 BBOX1 RCBTB1 LASP1 SLC25A51 GRM3 THAP10 MYL12A Q9H388 ATL1 RAB9B PGGT1B H1-3 PDZD4 KCNMB4 CSNK2A2 GLUD2 SLC1A3 MTMR1 TSGA10
FRA10AC1 EFL1 HEBP1 SAMD8 MLLT3 GAS2L1 EIF2B2 FBXO8 KIF22 GALNT14 ARHGEF37 SLC24A1 SLC48A1 TTC4 XIAP TIMM17A MOB3B RABL6 TAFAZZIN HAPLN2 PTGER1 PPM1L ABCC12 RHBDD2 GLT8D1
LGALS9B VAPB ACYP2 GDPD5 MLF1 ZNF75D SYT15 PLA2G12A RPLP1 MRPL17 H1-2 PDCL ABCA2 ALG1 SNX4 PTPN21 AHCY ADAM8 SLC2A4RG STXBP5L TRAPPC4 SNTG1 DGKZ CCNC MPHOSPH6
FAF1 LEFTY1 MCF2 MIEF1 ACTR2 PLPP3 I3L2F9 IL17D TMEM132A SURF1 MAX TOX4 CEP164 ABHD18 GOLGA7B SLC4A5 MAGEB16 B3GALT6 TBC1D2 NFRKB ARHGAP21 UBQLN4 LRGUK RP1-241P17 LTO1
DNAH14 PC TMEM219 NFE2L2 ARMC10 MYO1B COMTD1 RHOC LHFPL3 MAP1S SLC33A1 SYVN1 BID THY1 SEMA4F TGFB2 GTPBP2 ANKS1A PIP5K1C U2SURP KNG1 EML1 PSD CHMP3 PANX1
TRAF4 ADRA2A NOVA1 SGSM2 CCDC91 SMARCA1 CDO1 NPTXR UFL1 LOC100996584 SELENBP1 FAM169A ATG7 NLRP10 ZDHHC11 EPHB2 CBLN4 BZW2 RNF144B CNN2 WNK1 SH3D19 SLC30A9 CADPS SPRYD4
CSTF1 KDM5D BORCS5 PDE6B EMC8 GSTT2B USP45 UGCG ADORA1 KLHDC1 ROR1 RAPGEF4 MAOB ZNF600 PRDX2 PTPRD KDELR1 KCNH4 APOE BIN1 RNGTT TLE5 SLC49A4 VASP MOV10
MXI1 KIDINS220 LGR4 USP48 RASSF1 CCNY SZT2 MAP7D2 RFX4 SNX1 EDNRB POLE3 CDC42BPB CCDC182 TANGO6 GLRX5 AKAP12 ATG2B PGP TMEM165 BLZF1 LCMT1 SH3TC2 ZNF587B NEDD8
CENPT ASPNAT SF3A3 LZTS3 UNC13D NDUFS5 ILDR2 PCBP2 OSBPL6 GOLGA6L9 PDYN ALG3 NR3C2 THBS1 USP11 CCDC24 KIAA1586 ADGRE2 UBE2G1 RGS5 AFF4 SLC10A4 KRT81 ARHGEF6 EPHB4
DHX9 RNF25 THOC2 PADI4 RUNX1T1 MDGA2 PACRG ZNF273 CCDC82 CYP2A13 SCAND1 SH3BGRL PRADC1 TLN1 MX1 DNHD1 UGGT2 UBL7 RFTN2 ADCK1 TMX1 POLR3F INIP MADD EPC1
HOXD11 SLC12A4 KCNA1 SLC3A1 NELFB ACSS3 GATAD2B CDKN1B NKAPD1 RECK DBNDD1 PSMA5 ZNF143 LRRTM1 NFATC1 TTLL1 DHFR AP2S1 HLF LRRC37A3 RPS19 GDF11 PRR14 CNTNAP3B DNAJC2
ZNF627 CAMK2D TNK2 CAPN5 GRPEL1 ANK2 JMJD4 CYP4X1 KLC2 KCNIP2 TCEAL1 R3HDM1 GRB10 CACYBP NDRG2 NT5C3B ABCA1 SEMA5B ATP6V1H MGA STMN2 PSG4 SART3 PAEP MRPL20
